Organism: Homo sapiens
Source: miEAA, miRWalk GO mature

microRNAs (3):
- hsa-let-7d-5p
- hsa-miR-128-3p
- hsa-miR-145-5p

microRNA set: GO0060913 cardiac cell fate determination
